Disease: Psychomotor Disorders
Species: Homo sapiens
Database: Rat Genome Database disease ontology annotations
Description: Abnormalities of motor function that are associated with organic and non-organic cognitive disorders.
Identifier: DOID:9008514
Synonyms: Developmental Psychomotor Disorder; Developmental Psychomotor Disorders; Psychomotor Impairment; Psychomotor Impairments
Parent terms: is a Neurobehavioral Manifestations
Child terms with annotated genes: Bowen-Conradi syndrome (1); PHGDH deficiency (1); PSAT deficiency (1); PSPH deficiency (1); Ogden syndrome (1); infantile cerebellar-retinal degeneration (2); apraxia (39); ZTTK syndrome (1); diphthamide deficiency syndrome 1 (1); polyhydramnios, megalencephaly, and symptomatic epilepsy (1); mitochondrial pyruvate carrier deficiency (1); Bainbridge-Ropers syndrome (1); Lodder-Merla syndrome type 1 with impaired intellectual development and cardiac arrhythmia (2); cerebellar atrophy, visual impairment, and psychomotor retardation (1); Harel-Yoon syndrome (1); sepiapterin reductase deficiency (1); fumarase deficiency (1); C syndrome (1); Macrocephaly, Dysmorphic Facies, and Psychomotor Retardation (2); Infantile Hypotonia with Psychomotor Retardation (4); Okur-Chung Neurodevelopmental Syndrome (1); Psychomotor Agitation (14); Cleft Palate, Psychomotor Retardation, and Distinctive Facial Features (1); Asparagine Synthetase Deficiency (2); Parenti-Mignot Neurodevelopmental Syndrome (1); Al-Raqad Syndrome (1); Verheij Syndrome (1); Childhood-Onset Chorea with Psychomotor Retardation (1); Alazami-Yuan Syndrome (1); INTELLECTUAL DEVELOPMENTAL DISORDER WITH GASTROINTESTINAL DIFFICULTIES AND HIGH PAIN THRESHOLD (1); Basel-Vanagaite-Smirin-Yosef syndrome (1); Genitopatellar Syndrome (1); Congenital Cataracts, Hearing Loss, and Neurodegeneration (1); HEART AND BRAIN MALFORMATION SYNDROME (1); Psychomotor Retardation, Epilepsy, and Craniofacial Dysmorphism (1); INTELLECTUAL DEVELOPMENTAL DISORDER WITH PERSISTENCE OF FETAL HEMOGLOBIN (1); THAUVIN-ROBINET-FAIVRE SYNDROME (1); Developmental Delay, Epilepsy, and Neonatal Diabetes (1); Keppen-Lubinsky Syndrome (1); Intellectual Developmental Disorder with Dysmorphic Facies and Ptosis (2); Glycosylphosphatidylinositol Biosynthesis Defect 15 (1)
Evidence codes: EXP inferred from experiment

Genes annotated directly (8):
- ABAT (4-aminobutyrate aminotransferase): EXP from CTD PMID:10407778
- CRH (corticotropin releasing hormone): EXP from CTD PMID:1335535
- ERCC6 (ERCC excision repair 6, chromatin remodeling factor): EXP from CTD PMID:18628313
- FOLR1 (folate receptor alpha): EXP from CTD PMID:19732866
- LRRK2 (leucine rich repeat kinase 2): EXP from CTD PMID:31174552
- MECP2 (methyl-CpG binding protein 2): EXP from CTD PMID:20098342
- RPS6KA3 (ribosomal protein S6 kinase A3): EXP from CTD PMID:8955270
- VDAC1 (voltage dependent anion channel 1): EXP from CTD PMID:8726225

Further genes annotated to more specific terms (95):
AARS2, ACO2, ADCYAP1, ANKRD11, APOE, APTX, ARFGEF1, ARNT2, ARSA, ASNS, ASXL3, ATAD3A, ATP1A2, BCL11A, BRAT1, BRPF1, CACNA1C, CACNA1H, CAD, CCDC174, CD96, CDH18, CHD5, CHD8, CHRNB1,
CPLANE1, CSNK2A1, CTLA4, CUL4B, CUX1, DCPS, DPH1, EBF3, EMC1, EMG1, ERC1, ERCC4, FH, FIBP, FOXP2, GNB5, GPAA1, GPR88, GRIN2A, HERC1, HGSNAT, IQSEC2, KAT6A, KAT6B, KCNJ11,
KCNJ6, KDM1A, KIF13A, KREMEN1, MAPT, MED25, MPC1, MRTFB, MYT1L, NAA10, NALCN, NONO, PHGDH, PIK3R5, PNKP, POGZ, POLR2A, PPM1D, PRKCE, PSAT1, PSEN1, PSPH, PUF60, RAI1, RPL10L,
SCN2A, SETX, SLC33A1, SMG9, SNIP1, SON, SPR, SRPX2, STRADA, SUFU, SURF1, TAF6, TBCK, TRIO, TRPV4, TTC19, TUBA1A, UNC80, YWHAZ, ZC4H2
